microRNA set: negative regulation of respiratory gaseous exchange (GO:1903941)
Species: Rattus norvegicus
Database: miEAA, GO Annotations indirect mature

microRNAs (1):
- rno-miR-132-3p
